Van Esch-O'Driscoll syndrome
Rattus norvegicus, Rat Genome Database disease ontology annotations

A syndromic X-linked intellectual disability characterized by variable degrees of intellectual disability, moderate to severe short stature, microcephaly, hypogonadism, and variable congenital malformations that has material basis in hemizygous mutation in the POLA1 gene on chromosome Xp22.1-p21.3.

Identifier: DOID:0111840
Synonyms: MENTAL RETARDATION, X-LINKED, SYNDROMIC, VAN ESCH-O'DRISCOLL TYPE; MRXSVEOD; VEODS; X-LINKED INTELLECTUAL DISABILITY, VAN ESCH TYPE
Parent terms: is a syndromic X-linked intellectual disability; is a X-linked recessive disease
Evidence codes: ISO sequence orthology

Genes annotated directly (1):
- Pola1 (DNA polymerase alpha 1, catalytic subunit): ISO from OMIM; ISO from ClinVar PMID:25741868
